Organism: Homo sapiens
Source: Enrichr library Rare Diseases GeneRIF ARCHS4 Predictions
Set type: genes associated with a disease
Resource: https://www.ncbi.nlm.nih.gov/gene/about-generif

Genes (200):
ABCA12, ABCC1, ACTN4, ADGRF4, AHNAK2, ALS2CL, ANXA8, ANXA8L1, APP, AQP3, ARHGEF34P, ARHGEF5, B4GALT5, BAIAP2L1, BCL9L, C1orf116, C22orf23, CALML3, CAPN1, CAPNS1, CAPNS2, CBLC, CD9, CDC42BPB, CDC42BPG,
CDH1, CDH3, CELSR1, CEP170B, CERS3, CHMP4B, CLCA2, CLDN1, CNOT12, COL17A1, CRYBG2, CTNNA1, CTNND1, CWH43, DDR1, DMKN, DSC2, DSC3, DSG2, DSG3, DSP, DUOXA1, DUSP5, EHD4, EHF,
ELMO3, EPS8L2, ERF, ESRP1, EVPL, F11R, F3, FAT2, FERMT1, FGFBP1, FLNB, FZD6, GALNT3, GIPC1, GJB2, GJB3, GJB4, GJB5, GPR107, GPR87, GRHL2, GRHL3, HAS3, HELZ2, HR,
IER3, IFFO2, IL20RB, IRF6, ISY1-RAB43, ITGA2, ITGA6, ITGB4, ITGB6, ITPKC, ITPR3, IVL, JAG2, JUP, KCTD11, KDM5C, KLF5, KLK5, KLK7, KRT14, KRT16, KRT17, KRT5, KRT6A, KRT6B,
KRT75, LAD1, LAMA3, LAMA5, LAMB3, LAMC2, LAMP1, LIMK2, LRP10, LSR, LYPD3, MAPKAPK2, MICALL1, MINK1, MMP10, MOGS, MYO1B, MYO1E, MYO5B, NACC1, NDRG1, NECTIN1, NECTIN2, NFE2L1, NFKB2,
NHSL3, NIBAN2, NIPAL4, NOP9, PCDH1, PERP, PHRF1, PKP1, PKP3, PLCH2, PLEKHG3, PLXNA1, PLXNB2, PNLIPRP3, PPARD, PPL, PTHLH, PTK7, PTPRF, PTPRK, RAB25, RAD23B, RARG, RIPK4, RRBP1,
S100A11, S100A14, SACK1B, SACK1G, SACK1H, SBNO2, SCAF1, SCNN1A, SDC1, SDC4, SEMA3F, SEMA4B, SEPTIN9, SERINC2, SERPINB13, SERPINB5, SFN, SLC12A4, SLC20A2, SLC4A11, SLC9A1, SMURF1, SNX33, SPINT1, SPSB1,
SRC, ST14, STK24, TACSTD2, TANC1, TCF20, TICAM1, TINAGL1, TJP2, TMBIM1, TMEM63B, TNIP1, TNS4, TP63, TRIM25, TRIM29, TRIP10, UBE2H, UBE2Z, UPF1, VAV2, YAP1, ZC3H12A, ZDHHC5, ZNF750

Gene list: Hypodontia of incisors and premolars
